Disease: Abnormal megakaryocyte morphology
Species: Homo sapiens
Database: DisGeNET, all sources
UMLS: C4023026
Class: Finding

Score 0.1 to 0.3 (10):
CALR, GATA1, GP1BA, GP1BB, GP9, JAK2, MPL, RPS14, SLC35A1, TET2
